Set: CHL-1
Species: Homo sapiens
Database: Harmonizome dataset GDSC Cell Line Gene Expression Profiles
Set type: cell line
Association: gene-cell line associations by differential expression of gene across cell lines
Measurement: gene expression by microarray

High expression (355):
SEZ6L, LZTR1, THAP7, SLCO1C1, TRIM62, KLHL22, ISCA1, B3GAT1, SLITRK3, JOSD1, TBC1D2B, COL11A2, PTPRG, TMEM177, GAK, JADE1, CRKL, OPCML, CNP, MARCHF2, LMCD1, SRGAP3, ASL, RAB33A, SPATA2,
ZNF536, FARP2, CHPF, CDH19, SCAP, CBY1, LMTK1, SPR, PRPF19, PTGDS, GCAT, GATA4, THUMPD1, PLOD3, NLGN1, STK25, VASH1, CRCP, PPT2, FGF9, TRIM48, RAE1, TNKS, SORBS1, INHA,
LINC00312, CRYBG1, TAB1, FZR1, ZHX2, ADCY2, MED15, RNF144A, ACRV1, PNLIP, AGPAT1, MAN1B1, PICK1, SCAND1, STAT5B, NFASC, SOX10, DNAL4, PAM, MORC2, GRM3, AMPH, ATF4, TMED1, PLEKHA5,
KLHL21, STK32B, LDB2, CDC42EP1, ANKRD12, ZNF74, MPPE1, BCS1L, PTGS1, CDK18, EXOSC4, ADRA1B, PRB4, ARHGEF10L, LRRTM2, VPS37B, USP48, PCDH1, COL9A1, ABHD10, PLXNB3, JMJD6, UNC13B, NAV2, ENPP2,
TEX264, OBSL1, LIG3, NDEL1, ZNF593, DLGAP2, RHAG, MOXD1, MEN1, PHF24, PI4KA, MOG, SGSM3, VKORC1, CNPY2, SEMA4C, TBX19, FOXC2, RXRG, MAP3K11, SGTA, MYBPC1, CD320, CSNK1E, GGA1,
MOGS, SGSH, SLC52A2, DENND2B, POLR2F, NEDD4L, ATP1B3, MAF, MMP15, NME4, SIRT2, FLT1, MTMR9, TMEM92, MAT2A, SDF2L1, NUBP2, SLN, PHF20L1, NCDN, ZBTB38, PMP2, TMEM132A, SLC6A12, SLC4A3,
HS3ST2, GABBR2, ZNF189, DEPTOR, CARD10, ITIH5, COL18A1, SLC61A1, RNF130, PUF60, CXCL12, FST, TTYH1, PDIA4, ASIC2, ZNHIT2, LIMK2, KBTBD2, YTHDF2, GDF11, TLE1, NLGN4X, ZNF629, CLDN15, PRKAR1A,
KIF25, ATP9B, GALR3, TNR, CD2BP2, BSDC1, GAL3ST4, ABCA8, HYOU1, GIT1, FIS1, SETD2, ANK3, R3HCC1, SORBS3, ILKAP, TINF2, POLR2G, LMAN2L, VAT1, SSR2, KCTD13, ZDHHC24, CA5BP1, ERGIC3,
MTDH, PLA2G6, PDIA2, RO60, RXYLT1, PSPN, B3GAT3, SNAP29, ZNF688, ZNF768, BIN3, HIVEP2, COL11A1, PLCL2, SLC24A3, ZNF34, NCSTN, TM9SF4, DMP1, ZNF3, MAST4, SMG5, BICRAL, GGTLC2, PARN,
MYNN, SEMA6A, WDR6, BACE2, LAMTOR2, GFER, GLI3, MMP24, CADPS2, MARCKSL1, FGF1, KCNK13, TPSD1, CHST10, GSTA3, CUEDC2, CAPN10, ZNF282, MED8, FBXO42, MAPK8IP1, NTHL1, DHX34, EP300, CSNK1D,
OS9, PEBP1, CLDN14, RECQL5, OVGP1, ARNT2, TRAPPC12, PPFIBP1, SYNGR1, ZFTRAF1, ZNF500, BAALC, ADAM18, CAPRIN2, MGRN1, ARMCX3, AAMP, POLR3D, TWNK, ZBTB48, PRKCSH, SOD3, SUN2, SMYD5, ERGIC2,
ZNF358, ZBTB3, SLC4A2, CRELD2, ASXL2, AXIN1, CLASP1, AGK, EZH1, ITGA7, ERBB3, TTC17, ODC1, GLP1R, MTHFD2L, MIA, ETFB, PCBP4, PACSIN2, TJAP1, ZNF623, NOL12, TM7SF3, PHGDH, GEMIN8,
TF, IAPP, TNK2, THRA, VPS28, GRK5, TBL1X, PPIB, VWF, YIPF3, CARS1, ATP6V0A4, POP1, EIF4EBP1, BPIFA1, TRIM2, RHCG, RNF40, HR, LRPAP1, POLRMT, ZBTB20, EFS, NDST1, OGDH,
TCF7L1, SDF4, HSD3B2, HMBOX1, GRB10, MANF, CUX1, G6PC3, FMO2, MAGI2, SCRG1, OCA2, SRSF4, BCAS1, REG3A, ALKBH4, IP6K1, SERPINA3, FEN1, SLC25A4, GAS7, SETD1A, XKR8, STAU1, CDIPT,
SLC1A4, NIPAL3, EPRS1, TBL2, CTDSP1

Low expression (180):
FOXK2, NCAPD2, ANKHD1, DONSON, NUP155, RNF115, SPDL1, BRWD1, PCNA, OSTF1, TFDP1, MTMR12, DCTN4, RPA3, EWSR1, SYNJ2, PDCD5, MAP2K1, GRK2, PDK2, GCLM, HACD2, SNX5, CUTC, NET1,
DCAF6, HAT1, HACD3, RAB11A, PUM1, FAS, FAM149B1, MPDU1, IDH3A, SLC12A6, GCLC, SFTPB, MTMR2, MRE11, EXOG, NRBF2, ZNF280D, NUDT21, ATAD2, ZWILCH, SUCLA2, MT1E, POLD3, RFC2, ALS2CL,
PDSS1, KIF15, SUV39H2, NAA30, ACYP1, PCLAF, FANCI, WDR37, UCHL3, CEP55, MRPL22, CPAP, GPN3, CEP43, ZW10, POLE2, SDHB, CKS1B, YWHAH, HARS2, STAT1, DCAF4, RFC4, PRDX1, TNFRSF21,
ITGB3BP, MED6, E2F8, PGPEP1, KPNA3, TMEM123, LRRC23, TIMELESS, DLAT, PIH1D1, EED, MCM4, ING2, NDC1, CKS2, PDE8A, NDC80, TNFRSF4, B4GALT6, UBB, EXOSC7, BUB1, DDX46, HNRNPDL, KIF23,
BOLA1, HSPA1A, PLK4, CKAP2, PRPF18, PDHA1, BBS7, HAUS7, PRORP, KMO, UBA2, GTPBP4, CENPE, POLQ, GPX1, TAF1D, CYB5B, TK1, TMEM126B, WDHD1, MEG3, CCNB1, ATG3, TTC27, RRM2,
CDKN3, SUB1, ABCA11P, MELK, POMP, RFWD3, COMMD8, EFL1, ADAM10, MCUB, CYP1A1, PSMA4, RFC3, NIT2, RACGAP1, SERPINH1, FRYL, TACC3, CYP2R1, NAE1, RAD51AP1, DNAH3, RAD51, CD47, RBM7,
DNAJA4, NIPAL2, MGA, PTCRA, MPHOSPH6, SIGIRR, RPP38, AURKB, CCDC88C, ECT2, KNTC1, H2BC17, USP10, AP1G1, KLF10, GLUD1, DMC1, MRPL39, UXS1, PRDX3, SPRR1B, EXOC1, CYB5R4, PSMA3, MRPS16,
NR2C2, PPID, ADAT1, ZNF20, RAD51C
